Organism: Caenorhabditis elegans
Source: WormEnrichr library PPI Hubs BioGRID 2018
Set type: interaction partners of the named gene

Genes (11):
- atz-1 (Protein atz-1)
- F14B6.3 (uncharacterized protein)
- math-14 (MATH domain-containing protein)
- T28C6.7 (Kinesin motor domain-containing protein)
- aps-1 (AP complex subunit sigma)
- jmjd-2 (Lysine-specific demethylase 4)
- C17E4.2 (Cilia- and flagella-associated protein 157)
- bed-2 (BED-type domain-containing protein)
- tac-1 (Transforming acid coiled-coil-containing protein 1)
- rei-1 (Guanine nucleotide exchange factor rei-1)
- rnf-1 (RING-type domain-containing protein)

Set: F27C1.6
